# THAP8 (THAP domain containing 8)

Organism: Homo sapiens
Source: ChEA3 tissue library, innate immunity
Content: genes co-expressed with the factor in samples of this tissue

Co-expressed genes (300):
TTLL13, NOX1, FAM25EP, ANKK1, RP11-118B18.3, CTC-394G3.1, CTB-55P19.1, BOLA3P2, OR5T1, RP11-175I17.6, KLF2P1, RP11-261B23.2, CTD-2186M15.1, SUDS3P1, RP11-96C23.12, RP11-397G17.1, AP000445.1, RP5-860F19.8, MTND2P6, DUX4L18, FTH1P24, RP13-580B18.1, MRPS10P1, RP13-395E19.4, SETP16,
TMEM202, RP11-49C9.2, SETP22, RP11-727A23.1, SI, RP3-425C14.6, TMEM53, ZAR1L, RAP1AP, RP4-675G8.3, RAB6D, RP11-231C14.6, RP11-1378G18.1, AC243756.1, APOBEC2, PRR9, RP11-79D8.2, WFDC2, AC007919.18, ATE1OSP, RP11-411B10.4, PAOX, RPL7P7, ZNF28, DUXA,
RPSAP8, AC067945.3, RPL23AP97, AC068522.4, HSPA8P14, RLIMP1, PPIAP33, CYB561D1, SUMO2P8, SUCLG2P2, SACK1E, RPS21P4, XXBAC-BPG111L9.11, NPM1P29, NPM1P35, ASPG, SGK2, RP11-5P18.1, POT1, SPIN2B, TPTE2P1, ADAM20, RARS2, RP11-606M12.1, FMO1,
MTND4P14, MALRD1, RP11-157K17.5, RP11-745A24.1, AC005752.10, PRH1, RP11-23J9.7, RP11-114G11.3, CYP11A1, PPL, GNB1L, H2AZP1, LRRC14, THEM6, RP11-407P15.1, ARMH3, COX4I1P2, DND1, HMGCL, NUBP1, HNRNPKP1, ZNF223, RP11-548K23.11, RP11-259G18.3, METTL16,
HNRNPA3P9, STYXL1, NPPA, RP11-686D22.7, SPSB2, RPS15AP10, RP11-15J10.8, SCGB1A1, NSUN5, POU6F1, PALM3, PAK1IP1, BORCS8-MEF2B, RP11-1134I14.2, DTNBP1, SAC3D1, ZSCAN4, GTF3C3, DECR2, KTI12, GIMAP8, LRRC43, COX20P2, RAB20, RP4-539M6.19,
RPL23AP82, FAM120B, CTD-2124B8.2, HLF, MEA1, ELAC2, FANCD2OS, MED29, LIPM, C10orf143, MAN1B1, C19orf25, WDR13, ASH2L, TMEM242, RP11-383G10.3, MTND5P14, SDHAF1, DEDD2, IL40, ZNF524, DCXR, DAGLB, KIFBP, TELO2,
ZNF79, ADAM1B, PPIAP2, CTC-454I21.3, KCNH6, AGPAT2, RPP25L, RP11-756P10.3, UBAC1, TMEM135, INPP5K, EMCN, PFN4, FLYWCH2, IL17RE, KCNT1, AC009977.1, OVCA2, CAMKK1, ABHD16A, RNH1, GIMAP2, ZFYVE19, AAMP, POLD4,
ZNF691, ZNF391, DDX41, ABCC2, C16orf82, ABHD11, GCDH, ERI3, PRPS2, HTRA2, TRGV3, DHRS7B, LRPAP1, CAPN3, ADCK5, RMI2, ATP6V0A1, POMC, FCSK, RCE1, RP11-621K7.1, XPC, NPY6RP, LAMTOR1, TSG101,
RASSF1, PIGF, RP11-567M21.3, HAGH, RP11-204C16.4, PROCA1, NTMT1, RPL7P44, FDXR, CYB561D2, PPCDC, ECHS1, CMTR2, FLAD1, NAXE, TMPPE, HECTD3, DVL2, GGPS1, MYL5, TRMO, FASTK, RPS19BP1, ZMYND12, RNY4P13,
MADCAM1, SERGEF, PSMG3, SNAPC5, CIBAR2, PREB, POLR2H, SMIM29, SMIM7, PXMP4, GPATCH1, LDLRAD1, RHOXF2B, SLC27A1, NUDCD3, CCDC106, PLA2G4F, PPP1CA, KIAA1586, C14orf119, RNF135, LEKR1, CTC-451P13.1, STAG3L4, TMEM186,
OGFOD2, AFG1L, THYN1, ZFAND2B, SWSAP1, TMEM42, FAM174C, ATP6V1E1, CETP, RGS19, POLR3GL, CYBC1, SNAPC2, ARL2, PLOD1, GLYCTK, RP11-687F6.4, CYB5R4, PABPC1P4, FNDC10, PMVK, GGACT, FAM156B, TANGO2, RP11-529H22.1,
DZANK1, SMUG1, ABCB7, AP1S1, TACR2, AC005077.14, MDP1, NCBP2AS2, GJB7, RP11-114H24.4, POLDIP2, EDEM2, YBX1P4, APEH, B3GAT3, SCAP, CTF1, SLC39A3, FNTB, TAF12, SLC68A1, TYROBP, CFL1P1, PRPF39, REEP4
